ZNF534 (zinc finger protein 534)
Homo sapiens, ChEA3 tissue library, all tissues

Content: genes co-expressed with the factor in samples of this tissue

Co-expressed genes (300):
HDGFL1, BIK, GIP, ARGFX, FAM151A, ZNF723, FOXR1, PRAMEF19, TRIM60, PRAMEF18, DPRX, ZNF280A, DPPA3P2, DUXA, KHDC1L, KHDC3L, FAM162B, PDCL3, BRDT, RP11-88I21.1, PRAMEF20, SOX15, FOXI3, DPPA3, DPPA2,
TPRX1, DCAF4L2, AC078899.3, PRAMEF17, VN1R87P, GPHA2, ZSCAN5B, NAA11, TNRC6B, LUZP4, PSORS1C2, TAS1R1, RP11-265D19.6, MAEL, TP53TG3B, CHMP4BP1, ZNF728, HIPK4, RP11-1217F2.22, KCNV2, HENMT1, TRIM6, CH507-9B2.2, ZNF571, RP11-382D8.3,
GINS3, DMRTB1, TRIM61, CTC-563A5.4, FRAT2, RBMXL2, DAZL, PDPN, PIWIL2, MTND5P16, PRAMEF27, OVCH2, DDX4, DNAJC15, RPSAP51, RP11-310H4.6, PRAMEF6, RP11-343C2.7, RP11-257K9.8, ZNF581, GRID1, MAGEB1, NANOGNB, MAP7D2, LYPD4,
DMRT1, ANHX, POU5F1P6, RNF17, KLF17, PBX1, AURKC, PRAMEF22, ATG5, CCNE1, PDCD2L, FMR1NB, RBM46, NLRP9, CXADRP3, OR8G5, OOEP, CATSPERT, TEX19, AC009060.1, RP11-554D14.4, NANOGP1, RP11-430H12.2, AC008810.1, AL135745.1,
SLC71A2, TDRD15, PIWIL1, SIAH1, EID3, SOHLH2, HERC5, COPG2, KHDC1P1, ZNF735, ULK2, CHRNB3, CTSV, PDCL2, ERVW-1, ASS1P11, MT-ND1, CCDC169, NTRK3, TDRD10, AUNIP, TNKS, CTC-260E6.9, SPMIP9, FBXO24,
ATG9B, ZNF415, TH, RP3-388M5.8, DPPA5, ZIM3, EFNA4, RPL10L, ANKRD26P1, FAM228A, RP11-119F7.3, AL109927.1, RP11-561N12.2, AC004813.1, ZSCAN4, SPESP1, RP11-113K21.3, FXYD4, AC073333.1, RHOXF2B, RP11-350E12.5, CTNND2, EIF3L, AC026248.1, ABCC12,
TUBBP5, TP53TG3C, ZNF57, RP11-777B9.1, ZP4, GVINP2, UNG, PNLDC1, TSPY2, AK4P1, ATP1B3P1, MATR3, PRAMEF15, SMIM10L2B, RHEBL1, TFCP2L1, TRIM53BP, C1DP2, RIMKLBP1, KLHL18, GDF9, SPG7, GATA6, TMEM92, PABPC1P1,
DCAF4L1, SLC16A10, NLRP2, RP11-556O9.4, CTD-2583A14.1, ENPP7P7, ELAVL2, ACTL8, LIM2, PIP5K1B, FAM222B, EXO1, C4orf51, SLC6A5, MYBL2, CPEB1, DNMT3L, PRAMEF4, POLB, SNUPN, ARL4D, TDRD6, C5orf47, ZNF729, RP11-366M4.11,
WDHD1, TEAD4, CCNI, TP53TG3, RTRAF, TUBB7P, RP11-1281K21.1, AL136097.1, PTF1A, LCORL, RP11-189G24.2, NANOS1, RNF34, MRPL44, TRIM75, NAALADL2, AC006355.3, EEF1DP2, GTSF1, DNAL1, KPNA7, EOLA2, CFAP58, HNRNPA1P8, CRYBB3,
MKRN6P, CAMLG, ZNF679, PABPN1L, RP11-347H15.5, TPRXL, ZNF840P, FIGLA, CDK7, POP7, CH17-140K24.5, NETO2, LANCL3, SPATA22, HSF2BP, TP53TG3D, NLRP13, LCN6, TAF4B, ALPG, AC104978.1, LRRC38, SPZ1, LCN10, NTM,
GFOD1, GTF2E2, ZFAND6P1, ING2, AC136612.1, EZHIP, RPL31P58, NANOS3, CTD-2537I9.19, CTB-25J19.1, HNRNPCL1, RP11-173E2.1, CTC-325H20.7, SLC35E4, IL17B, PRAMEF25, ATP8B5P, CTD-2200P10.1, TCP1, PCNA, TUBB8P7, FOXH1, STAM, SHCBP1L, DEFB122,
CCNB3, ZNF479, H1-8, PHAX, FAM220A, NLRP11, EPB41L5, THNSL1, HYLS1, AC098831.4, OR4G3P, EBLN1, OARD1, RSPH10B, GEMIN5, NLRP4, MDGA2, ASH2L, CHRNA7, IGHVII-44-2, CH507-42P11.2, SCML2P1, HELLS, ACCSL, RP11-174O3.3
